cholesterol transport
Homo sapiens, Harmonizome dataset GO Biological Process Annotations 2023

The directed movement of cholesterol, cholest-5-en-3-beta-ol, into, out of or within a cell, or between cells, by means of some agent such as a transporter or pore. (Gene Ontology, GO_0030301)

Link: http://amigo.geneontology.org/amigo/term/GO_0030301
Set type: biological process
Association: gene-biological process associations from curated gene annotations
Measurement: association by literature curation

Genes (52):
ABCA1, ABCA5, ABCA7, ABCA8, ABCG1, ABCG4, ABCG5, ABCG8, AKR1C1, APOA1, APOA2, APOA4, APOA5, APOB, APOC1, APOC2, APOC3, APOE, APOM, CAV1, CD36, CEL, CES1, CETP, CLU,
GUCY2C, LCAT, LDLR, LDLRAP1, LIMA1, LIPC, LIPG, MSR1, NPC1, NPC1L1, NPC2, OSBP, OSBPL2, OSBPL5, RELCH, SCARB1, SERAC1, SOAT1, SOAT2, STARD3, STARD3NL, STARD4, STARD5, STX12, TSKU,
TSPO2, VPS4A
